Set: Vaccinia virus (strain Copenhagen)
Species: Homo sapiens
Database: Harmonizome dataset Virus MINT Protein-Virus Interactions
Set type: virus
Association: protein-virus associations from curated protein interaction studies
Measurement: association by literature curation

Genes (9):
DDX3X EIF2AK2 HNRNPA2B1 IRAK2 JUN MAP2K7 MAPK8IP1 RBM3 TRAF6
